# TNNI3K

Organism: Homo sapiens
Source: Harmonizome dataset Pathway Commons Protein-Protein Interactions
Set type: interacting protein
Association: protein-protein associations from low-throughput or high-throughput protein-protein interaction data
Measurement: association by data aggregation

TNNI3 interacting kinase. This gene encodes a protein that belongs to the MAP kinase kinase kinase (MAPKKK) family of protein kinases. The protein contains ankyrin repeat, protein kinase and serine-rich domains and is thought to play a role in cardiac physiology. [provided by RefSeq, Sep 2012] (NCBI Entrez Gene Database, 51086)

Genes (8):
HADHB HSP90AA1 MYBPC3 ACTC1 TNNI3 ACTA1 FABP3 AIP

Link: http://www.ncbi.nlm.nih.gov/gene/51086
